Transcription factor: ZIM3 (zinc finger imprinted 3)
Species: Homo sapiens
Database: ChEA3 tissue library, innate immunity
Content: genes co-expressed with the factor in samples of this tissue

Co-expressed genes (300):
PCDHGA8, AC010886.2, RP5-1198O20.5, STMND1, DSG3, RSU1P2, RPL29P25, SPMIP8, PCDHA9, RP11-231P20.2, RP11-480I12.9, C12orf43, C2orf81, LCTL, RP11-74M13.4, AC005176.2, ZNF611, ODCP, MYCBPAP, CYP4F8, SLC36A2, RP11-124D2.7, AGBL4, PRR19, WDR93,
FSD2, RP11-77H9.1, FGD5P1, CRIPTO3, COX6B2, CEACAM22P, KLB, LCN15, ELAPOR1, NOTO, ZNF19, TMEM213, RP11-506B6.7, SIRT5, EXD1, ANKRD62, PKD1L2, RP11-270M14.1, INMT, GTF2IP7, ACTR3C, CLDN19, KCNA7, AP001052.1, RP11-157L3.11,
RNFT2, TPO, ZSCAN2, IZUMO2, RP11-99A14.1, GGT6, SPMIP5, TP53AIP1, MYL10, NANOG, CEP76, C16orf89, PLPP2, USHBP1, PNLIPRP1, DNAH2, DNAJC28, RP11-310N16.1, PCDHGA5, CHAF1B, BCL2L15, ZNF99, ZNF969P, C6orf132, FDXACB1,
C6orf141, RP11-267J23.4, VSTM4, TRIM73, RP11-346I3.2, CCDC27, H2BC26, ZNF527, STRC, RP11-515E23.1, TFB1M, TCF23, CRX, RHD, MPLKIP, CFAP20DC, FLJ42102, CCDC142, TAT, RPS3AP47, FAM133DP, ONECUT3, RP11-266L9.1, SLC15A1, PRSS8,
MLANA, LDB3, AF111168.1, NPFFR1, ZNF788P, EFCAB11, CCNB3P1, RP11-111M22.2, AP1B1P1, WDR31, HTR3B, KHDC1, CFAP97D1, MANSC1, ZFP82, ZNF556, AMER3, AC074019.2, FAM221A, AC129778.2, RP5-867C24.1, FBXO48, CYP1A2, SLC52A1, SACK1F,
RAET1E, SLFN12L, ALG14, GCNT3, ANKS4B, RP11-169L17.3, CA6, PTCHD1, TMEM145, C3orf49, MAP3K15, VMAC, BTNL9, GTF2IRD2, NR1I3, HYKK, ADH1B, RP11-15G8.1, TAMM41, SLC27A5, APOH, PCDHGA6, HOPX, RPL21P122, AGMAT,
OR7A5, DMBT1L1, NOS1, PNPLA4, ZNF674, FBXO27, CDHR4, SPATA6L, OR4A14P, TSPAN10, RP11-307A17.2, RP11-382D8.5, SLC26A4, GUSBP2, UBE2Q2P1, TDRD12, ZNF665, EFCAB5, TMEM156, CFAP107, ZNF506, VSIG1, PRSS27, CCR4, GTF2IP11,
ABHD18, STAP2, NUCLEOLINP1, SCAND2P, CAPS, RP11-114H23.3, OCLN, ZNF835, CHRNB4, CA5A, PDE4C, RASSF6, CELP, RP11-758G22.2, DEPDC4, CTD-2311M21.2, ZNF891, MRPL48, CNGB1, ZNF774, ZNF750, KIR3DX1, GALR1, SPIRE2, SLC36A3,
PATJ, PDE11A, NEK5, SFI1, KLK10, IQANK1, ZNF695, RP11-236F9.2, C8orf34, HYAL4, GDA, ASPA, TRIM72, TMC2, PTGES3L, KLRD1, GLB1L3, AP4S1, CYP17A1, SLC25A45, ZNF90P1, YWHAQP5, RAD51C, RP11-58E21.1, TERB1,
PIGB, RP4-809F4.1, KARS1P3, TRMT10B, ZNF268, ZNF843, RP11-44D5.1, AL365202.1, ZNF486, SLC35G5, LRRC74BNL, PCBD2, TAF8, SYT12, PRND, ZNF383, HSD17B13, RP11-665C16.1, OR7D2, C16orf95, AP1S3, LRRC74B, SPATA1, RNF207, TMEM105,
LYPD5, POU5F1, FLT3LG, CTC-281F24.3, AC005281.1, RP1-296G17.3, AC073333.1, RP11-119H12.1, CATSPERG, TMPRSS4, FUT2, CFAP92, RP11-208G20.2, CCDC150, ZNF681, GPLD1, TBCCD1, CTC-543D15.1, AP1M1, APELA, ADRA1A, PRDM14, RP11-130L8.3, MYO15A, CTD-2521M24.4,
RDM1, ELF5, AC111200.2, ZNF850, ZNF429, SEPTIN7P2, ITGA10, AC016753.1, C4orf36, AP006285.1, AP006285.2, SCRG1, SPC24, DAND5, ADGRD2, DELEC1, RP11-473P24.2, CFAP221, ABHD1, ATP1A4, ZNF20, RP11-586D19.1, AL023875.1, CDH18, RPS13P2
